Organism: Mus musculus
Source: miEAA, GO Annotations indirect mature

microRNAs (83):
mmu-let-7b-5p, mmu-miR-101a-3p, mmu-miR-1187, mmu-miR-1198-5p, mmu-miR-125a-5p, mmu-miR-125b-5p, mmu-miR-129-1-3p, mmu-miR-129-2-3p, mmu-miR-149-5p, mmu-miR-150-5p, mmu-miR-155-5p, mmu-miR-17-5p, mmu-miR-181a-5p, mmu-miR-181b-5p, mmu-miR-182-5p, mmu-miR-183-5p, mmu-miR-1896, mmu-miR-199a-3p, mmu-miR-1b-5p, mmu-miR-214-3p, mmu-miR-23a-3p, mmu-miR-23a-5p, mmu-miR-24-3p, mmu-miR-26a-5p, mmu-miR-27a-3p,
mmu-miR-297a-5p, mmu-miR-297b-3p, mmu-miR-297b-5p, mmu-miR-297c-5p, mmu-miR-29b-1-5p, mmu-miR-29b-3p, mmu-miR-301b-3p, mmu-miR-3095-5p, mmu-miR-3099-3p, mmu-miR-329-3p, mmu-miR-338-5p, mmu-miR-340-5p, mmu-miR-342-3p, mmu-miR-342-5p, mmu-miR-3470b, mmu-miR-3471, mmu-miR-3475-3p, mmu-miR-34b-5p, mmu-miR-351-5p, mmu-miR-362-3p, mmu-miR-362-5p, mmu-miR-376b-3p, mmu-miR-377-3p, mmu-miR-381-3p, mmu-miR-425-5p,
mmu-miR-434-3p, mmu-miR-466a-3p, mmu-miR-466a-5p, mmu-miR-466b-3p, mmu-miR-466c-3p, mmu-miR-466d-3p, mmu-miR-466d-5p, mmu-miR-466e-3p, mmu-miR-466e-5p, mmu-miR-466f-3p, mmu-miR-466i-3p, mmu-miR-466i-5p, mmu-miR-466k, mmu-miR-466l-3p, mmu-miR-466l-5p, mmu-miR-466m-3p, mmu-miR-466o-3p, mmu-miR-466p-3p, mmu-miR-466p-5p, mmu-miR-467g, mmu-miR-503-5p, mmu-miR-505-5p, mmu-miR-511-3p, mmu-miR-5114, mmu-miR-5119,
mmu-miR-5133, mmu-miR-539-3p, mmu-miR-669f-3p, mmu-miR-690, mmu-miR-706, mmu-miR-709, mmu-miR-758-3p, mmu-miR-9-5p

microRNA set: execution phase of apoptosis (GO:0097194)
